germinal center B cell, palatine tonsil.copy
Homo sapiens, Human Reference Atlas ASCT+B tables

Located in: germinal center; tonsil germinal center
Organ: palatine tonsil.copy

Protein markers (11):
CD19, HLA C, HLA B, CD14, CD27, HLA A, CD40LG, Podoplanin, HLA DR, PDCD1, MS4A1
